Immunoregulatory interactions between a Lymphoid and a non-Lymphoid cell
Homo sapiens, miEAA, miRPathDB Reactome mature

microRNAs (2):
- hsa-miR-146a-5p
- hsa-miR-335-5p
